Organism: Mus musculus
Source: Mouse Genome Informatics, Mammalian Phenotype annotations of single-gene genotypes

Genes whose perturbation gives this phenotype (67):
- Adgrv1 (adhesion G protein-coupled receptor V1): Adgrv1<frings>/Adgrv1<frings> PMID:15820310
- Ap3d1 (adaptor-related protein complex 3, delta 1 subunit): Ap3d1<mh>/Ap3d1<mh> PMID:4448900
- Apoe (apolipoprotein E): Apoe<tm1Unc>/Apoe<tm1Unc> PMID:16051453
- Arsa (arylsulfatase A): Arsa<tm1Gie>/Arsa<tm1Gie> PMID:8962139
- Atp2b2 (ATPase, Ca++ transporting, plasma membrane 2): Atp2b2<dfw>/Atp2b2<dfw> PMID:11875276; Atp2b2<wri>/Atp2b2<wri> PMID:10687933; Atp2b2<wri>/Atp2b2<+> PMID:10687933; 1 more
- Atp8a2 (ATPase, aminophospholipid transporter-like, class I, type 8A, member 2): Atp8a2<wl>/Atp8a2<wl> PMID:24413176
- Cacna1d (calcium channel, voltage-dependent, L type, alpha 1D subunit): Cacna1d<tm1Hssh>/Cacna1d<tm1Hssh> PMID:15357422; Cacna1d<tm1Jst>/Cacna1d<tm1Jst> PMID:10929716; Cacna1d<tm1Jst>/Cacna1d<tm1Jst> PMID:12684182
- Casp3 (caspase 3): Casp3<tm1Kin>/Casp3<tm1Kin> PMID:11374883; Casp3<tm1Flv>/Casp3<tm1Flv> PMID:11251216; Casp3<mldy>/Casp3<mldy>
- Cdh23 (cadherin related 23 (otocadherin)): Cdh23<v-7J>/Cdh23<v-7J>; Cdh23<sals>/Cdh23<sals> PMID:19270079; Cdh23<v>/Cdh23<v> PMID:13336002
- cir (circling): cir/cir PMID:11924819
- Clic5 (chloride intracellular channel 5): Clic5<jbg>/Clic5<jbg> PMID:17021174
- Clrn1 (clarin 1): Clrn1<tm1.2Ugpa>/Clrn1<tm1.2Ugpa> PMID:29985171
- Elmod1 (ELMO/CED-12 domain containing 1): Elmod1<rda-2J>/Elmod1<rda-2J> PMID:22558334
- Espn (espin): Espn<je>/Espn<je>
- Eya1 (EYA transcriptional coactivator and phosphatase 1): Eya1<tm1Rilm>/Eya1<+> PMID:10471511
- Fbxo2 (F-box protein 2): Fbxo2<tm1Hlp>/Fbxo2<tm1Hlp> PMID:17494702
- Gabra5 (gamma-aminobutyric acid type A receptor subunit alpha 5): Gabra5<tm1Twr>/Gabra5<tm1Twr> PMID:17021187
- Gabrb2 (gamma-aminobutyric acid type A receptor subunit beta 2): Gabrb2<tm1.1Twr>/Gabrb2<tm1.1Twr> PMID:17021187
- Gabrb3 (GABRB3, gamma-aminobutyric acid type A receptor subunit beta 3): Gabrb3<tm1Geh>/Gabrb3<tm1Geh> PMID:17021187
- Gfi1 (growth factor independent 1 transcription repressor): Gfi1<tm1Sho>/Gfi1<tm1Sho> PMID:12441305
- Gpx1 (glutathione peroxidase 1): Gpx1<tm1Ysh>/Gpx1<tm1Ysh> PMID:11545230
- Grxcr1 (glutaredoxin, cysteine rich 1): Grxcr1<pi>/Grxcr1<pi> PMID:13336002
- Idua (iduronidase, alpha-L): Idua<tm1Efn>/Idua<tm1Efn> PMID:17101178
- Igf1 (insulin-like growth factor 1): Igf1<tm1Arge>/Igf1<tm1Arge> PMID:11567053
- Kcne1 (potassium voltage-gated channel, Isk-related subfamily, member 1): Kcne1<tm1Sfh>/Kcne1<tm1Sfh> PMID:8982171
- Kcnj10 (potassium inwardly-rectifying channel, subfamily J, member 10): Kcnj10<tm1Lst>/Kcnj10<tm1Lst> PMID:12618319
- Kcnq1 (potassium voltage-gated channel, subfamily Q, member 1): Kcnq1<tm1Apf>/Kcnq1<tm1Apf> PMID:15891643
- Kit (Kit proto-oncogene receptor tyrosine kinase): Kit<W-v>/Kit<W-v> PMID:5473311
- Loxhd1 (lipoxygenase homology domains 1): Loxhd1<sba>/Loxhd1<sba> PMID:19732867
- m12Anu: m12Anu/m12Anu PMID:24086324
- Marveld2 (MARVEL (membrane-associating) domain containing 2): Marveld2<tm1.1Sria>/Marveld2<tm1.1Sria> PMID:23979167
- Mcoln3 (mucolipin 3): Mcoln3<Va>/Mcoln3<+>; Mcoln3<Va>/Mcoln3<Va>
- Mpv17 (MpV17 mitochondrial inner membrane protein): Mpv17/Mpv17
- Myo15a (myosin XVA): Myo15a<sh2>/Myo15a<sh2>
- Myo6 (myosin VI): Myo6<sv>/Myo6<sv> PMID:5980120; Myo6<chl>/Myo6<chl> PMID:23485424; Myo6<rsv>/Myo6<rsv> PMID:20224170
- Myo7a (myosin VIIA): Myo7a<sh1>/Myo7a<sh1> PMID:13336002; Myo7a<tm1b(EUCOMM)Wtsi>/Myo7a<tm1b(EUCOMM)Wtsi> PMID:31824252; Myo7a<tm1b(EUCOMM)Wtsi>/Myo7a<+> PMID:31824252
- Ndp (Norrie disease (pseudoglioma) (human)): Ndp<tm1Wbrg>/Y PMID:12040033
- Nfkb1 (nuclear factor of kappa light polypeptide gene enhancer in B cells 1, p105): Nfkb1<tm1Bal>/Nfkb1<tm1Bal> PMID:16571762
- Ngfr (nerve growth factor receptor (TNFR superfamily, member 16)): Ngfr<tm1Jae>/Ngfr<tm1Jae> PMID:16564506
- nmf118: nmf118/nmf118
- Pcdh15 (protocadherin 15): Pcdh15<av-5J>/Pcdh15<av-5J>
- Phex (phosphate regulating endopeptidase homolog, X-linked): Phex<Hyp-Duk>/Y PMID:15029877
- Polg (polymerase (DNA directed), gamma): Polg<tm1Prol>/Polg<tm1Prol> PMID:16020738
- Pou4f3 (POU domain, class 4, transcription factor 3): Pou4f3<tm1Rsd>/Pou4f3<tm1Rsd> PMID:8637595; Pou4f3<tm1Rsd>/Pou4f3<tm1Rsd> PMID:10452377; Pou4f3<tm1Xia>/Pou4f3<tm1Xia> PMID:12585968; 1 more
- rda: rda/rda PMID:22558334
- Rgn (regucalcin): Rgn<tm1Aish>/Y PMID:19733551
- S1pr2 (sphingosine-1-phosphate receptor 2): S1pr2<tm1Rlp>/S1pr2<tm1Rlp> PMID:17284444
- Scarb2 (scavenger receptor class B, member 2): Scarb2<tm1Psa>/Scarb2<tm1Psa> PMID:12620969
- Slc12a6 (solute carrier family 12, member 6): Slc12a6<tm1Tjj>/Slc12a6<tm1Tjj> PMID:14532115
- Slc12a7 (solute carrier family 12, member 7): Slc12a7<tm1Tjj>/Slc12a7<tm1Tjj> PMID:11976689
- Slc17a8 (solute carrier family 17 (sodium-dependent inorganic phosphate cotransporter), member 8): Slc17a8<tm1Edw>/Slc17a8<tm1Edw> PMID:18215623
- Slc26a5 (solute carrier family 26, member 5): Slc26a5<tm1Jnz>/Slc26a5<tm1Jnz> PMID:15207913
- Slc4a7 (solute carrier family 4, sodium bicarbonate cotransporter, member 7): Slc4a7<tm1Krtz>/Slc4a7<tm1Krtz> PMID:12808454
- Slc7a8 (solute carrier family 7 (cationic amino acid transporter, y+ system), member 8): Slc7a8<tm1Geno>/Slc7a8<tm1Geno> PMID:29355479
- Slc9a1 (solute carrier family 9 (sodium/hydrogen exchanger), member 1): Slc9a1<swe>/Slc9a1<swe> PMID:9335342
- Sod1 (superoxide dismutase 1, soluble): Sod1<tm1Leb>/Sod1<tm1Leb> PMID:16055286; Sod1<tm1Leb>/Sod1<+> PMID:16055286; Sod1<tm1Cep>/Sod1<tm1Cep> PMID:10464373
- Srrm4 (serine/arginine repetitive matrix 4): Srrm4<bv>/Srrm4<bv> PMID:423972
- Synj2 (synaptojanin 2): Synj2<mozart>/Synj2<mozart> PMID:21423608
- Tbx1 (T-box 1): Tbx1<nmf219>/Tbx1<nmf219> PMID:31550482
- Tmc1 (transmembrane channel-like gene family 1): Tmc1<dn>/Tmc1<dn>
- Tmie (transmembrane inner ear): Tmie<sr>/Tmie<sr> PMID:14027064
- Tmprss3 (transmembrane protease, serine 3): Tmprss3<m1Ingm>/Tmprss3<m1Ingm> PMID:21454591
- Tmtc4 (transmembrane and tetratricopeptide repeat containing 4): Tmtc4<tm1(KOMP)Vlcg>/Tmtc4<tm1(KOMP)Vlcg> PMID:30188326
- Tomt (transmembrane O-methyltransferase): Tomt<m1Btlr>/Tomt<m1Btlr> PMID:18794526
- Tub (TUB bipartite transcription factor): Tub<tub>/Tub<tub> PMID:7612867
- Ush1c (USH1 protein network component harmonin): Ush1c<dfcr>/Ush1c<dfcr> PMID:19447093
- Usp53 (ubiquitin specific peptidase 53): Usp53<mbo>/Usp53<mbo> PMID:26609154

Phenotype: cochlear ganglion degeneration
loss of neural cell bodies in the group of nerve cell bodies that conveys auditory sensation from the organ of Corti to the hindbrain
Identifier: MP:0002857
Synonyms: degeneration of cochlear ganglion; degeneration of spiral ganglion
Parent terms: is a abnormal cochlear ganglion morphology
